mitochondrial inner membrane assembly complex
Saccharomyces cerevisiae S288C, Gene Ontology annotations

A protein complex that promotes the biogenesis of mitochondrial F1Fo-ATP synthase by facilitating assembly of the peripheral stalk. Loss of INAC function causes dissociation of the F1-domain from the membrane-integral Fo-portion.

Identifier: GO:1990677
Synonyms: INAC complex; mitochondrion inner membrane assembly complex
Parent terms: is a inner mitochondrial membrane protein complex
Aspect: cellular component
Evidence codes: IPI physical interaction

Genes annotated directly (2):
- INA17 (Ina17p): part of, IPI PMID:24942160
- INA22 (Ina22p): part of, IPI PMID:24942160
